Shewanella sp. MR-4: curated Gene Ontology annotations
Source: UniProt-GOA
Evidence codes: ISS sequence or structural similarity

glycerol kinase activity (molecular function, GO:0004370)
- glpK (Glycerol kinase): enables, ISS

protein homodimerization activity (molecular function, GO:0042803)
- hemF (Oxygen-dependent coproporphyrinogen-III oxidase): enables, ISS

ribonucleoside triphosphate phosphatase activity (molecular function, GO:0017111)
- Shewmr4_0759 (Inosine/xanthosine triphosphatase): enables, ISS

transaldolase activity (molecular function, GO:0004801)
- tal (Transaldolase): enables, ISS

glycerol metabolic process (biological process, GO:0006071)
- glpK: involved in, ISS
